GO term: obsolete endoplasmic reticulum-plasma membrane tethering
Species: Xenopus laevis
Database: Gene Ontology annotations
Description: OBSOLETE. The attachment of an endoplasmic reticulum membrane to the plasma membrane via molecular tethers.
Identifier: GO:0061817
Aspect: biological process
Evidence codes: IEA electronic annotation

Genes annotated directly: acts upstream of or within, IEA (5):
- esyt1.S (extended synaptotagmin-like protein 1 S homeolog)
- esyt2.L (extended synaptotagmin-like protein 2 L homeolog)
- esyt2.S (extended synaptotagmin-like protein 2 S homeolog)
- esyt3.L (extended synaptotagmin protein 3 L homeolog)
- esyt3.S (extended synaptotagmin protein 3 S homeolog)
